# N-acetylglucosamine kinase activity

Organism: Drosophila melanogaster
Source: Gene Ontology annotations
Aspect: molecular function
Evidence codes: IBA biological aspect of ancestor; IEA electronic annotation; ISS sequence or structural similarity

Catalysis of the reaction: N-acetyl-D-glucosamine + ATP = N-acetyl-D-glucosamine 6-phosphate + ADP + H+.

Genes annotated directly (1):
- Nagk (N-acetylglucosamine kinase): enables, IEA; ISS; IBA

Identifier: GO:0045127
Parent terms: is a carbohydrate kinase activity
